# mir-486

Organism: Mus musculus
Source: miEAA, miRBase Family precursor

microRNAs (2):
- mmu-mir-486b
- mmu-mir-486a
